Organism: Homo sapiens
Source: GenCC gene-disease validity submissions

Genes (5):
- CELSR1 (cadherin EGF LAG seven-pass G-type receptor 1): moderate (autosomal dominant, Illumina) PMID:12842012 PMID:20223754; limited (autosomal dominant, Labcorp Genetics (formerly Invitae)) PMID:12842012 PMID:22095531
- FUZ (fuzzy planar cell polarity protein): limited (unknown, Labcorp Genetics (formerly Invitae)) PMID:21840926 PMID:29068549; limited (autosomal recessive, PanelApp Australia) PMID:21840926 PMID:29068549
- VANGL1 (VANGL planar cell polarity protein 1): limited (autosomal dominant, G2P) PMID:17409324; limited (autosomal dominant, PanelApp Australia) PMID:17409324
- VANGL2 (VANGL planar cell polarity protein 2): moderate (autosomal dominant, Ambry Genetics); limited (unknown, Labcorp Genetics (formerly Invitae)) PMID:18296642 PMID:20558380; limited (autosomal dominant, Laboratory for Molecular Medicine); limited (autosomal dominant, PanelApp Australia) PMID:20558380 PMID:20738329
- AMBRA1 (autophagy and beclin 1 regulator 1): strong (autosomal dominant, PanelApp Australia) PMID:17589504 PMID:32333458

Shown not to apply (1):
- CCL2 (C-C motif chemokine ligand 2): no known disease relationship (autosomal dominant, Labcorp Genetics (formerly Invitae)) PMID:16596675

Disease: neural tube defects, susceptibility to
Identifier: MONDO:0020705
